GO term: regulation of NLRP3 inflammasome complex assembly
Species: Rattus norvegicus
Database: Gene Ontology annotations
Description: Any process that modulates the frequency, rate or extent of NLRP3 inflammasome complex assembly.
Identifier: GO:1900225
Synonyms: regulation of NALP3 inflammasome complex assembly
Parent terms: is a regulation of protein-containing complex assembly; part of regulation of inflammasome-mediated signaling pathway
Regulates: regulates NLRP3 inflammasome complex assembly
Child terms with annotated genes: negative regulation of NLRP3 inflammasome complex assembly (17); positive regulation of NLRP3 inflammasome complex assembly (38)
Aspect: biological process
Evidence codes: ISO sequence orthology; ISS sequence or structural similarity

Genes annotated directly (2):
- Kcnk13 (potassium two pore domain channel subfamily K member 13): involved in, ISS; ISO
- Eif2ak2 (eukaryotic translation initiation factor 2-alpha kinase 2): involved in, ISS; ISO

Further genes annotated to more specific terms (55):
- Abhd17a (abhydrolase domain containing 17A, depalmitoylase)
- Abhd8 (abhydrolase domain containing 8)
- Adcy7 (adenylate cyclase 7)
- Atat1 (alpha tubulin acetyltransferase 1)
- Brcc3 (BRCA1/BRCA2-containing complex subunit 3)
- Brcc3dc (BRCA1/BRCA2-containing complex, subunit 3, domain containing)
- Btk (Bruton tyrosine kinase)
- Casp1 (caspase 1)
- Casp4 (caspase 4)
- Casr (calcium-sensing receptor)
- Cd36 (CD36 molecule)
- Cd36l1 (CD36 molecule like 1)
- Cptp (ceramide-1-phosphate transfer protein)
- Csnk1a1 (casein kinase 1, alpha 1)
- Ddx3x (DEAD-box helicase 3, X-linked)
- Dhx33 (DEAH-box helicase 33)
- Fam120a (family with sequence similarity 120 member A)
- Fbxl2 (F-box and leucine-rich repeat protein 2)
- Gbp5 (guanylate binding protein 5)
- Gnas (GNAS complex locus)
- Hspa8 (heat shock protein family A (Hsp70) member 8)
- Irgm (immunity-related GTPase M)
- Kcnk6 (potassium two pore domain channel subfamily K member 6)
- Lamp2 (lysosome associated membrane protein 2)
- Lats1 (large tumor suppressor kinase 1)
- Lats2 (large tumor suppressor kinase 2)
- LOC134486712 (platelet glycoprotein 4-like)
- Mapk8 (mitogen-activated protein kinase 8)
- Marchf5 (membrane associated ring-CH-type finger 5)
- Mark4 (microtubule affinity regulating kinase 4)
- Mavs (mitochondrial antiviral signaling protein)
- Mefv (MEFV innate immunity regulator, pyrin)
- Mir21 (microRNA 21)
- Myd88 (MYD88, innate immune signal transduction adaptor)
- Nek7 (NIMA-related kinase 7)
- Nlrc3 (NLR family, CARD domain containing 3)
- Or6a2 (olfactory receptor family 6 subfamily A member 2)
- P2rx7 (purinergic receptor P2X 7)
- Plcg2 (phospholipase C, gamma 2)
- Ppp2ca (protein phosphatase 2 catalytic subunit alpha)
- Prkd1 (protein kinase D1)
- Ptpn22 (protein tyrosine phosphatase, non-receptor type 22)
- Sirt2 (sirtuin 2)
- Stmp1 (short transmembrane mitochondrial protein 1)
- Tlr4 (toll-like receptor 4)
- Tlr6 (toll-like receptor 6)
- Tlr9 (toll-like receptor 9)
- Trem2 (triggering receptor expressed on myeloid cells 2)
- Trim31 (tripartite motif-containing 31)
- Trim65 (tripartite motif-containing 65)
- Usp50 (ubiquitin specific peptidase 50)
- Zdhhc1 (zDHHC palmitoyltransferase 1)
- Zdhhc12 (zDHHC palmitoyltransferase 12)
- Zdhhc5 (zDHHC palmitoyltransferase 5)
- Znfx1 (zinc finger, NFX1-type containing 1)
